Set: Hypertrophic Cardiomyopathy
Species: Homo sapiens
Database: Enrichr library DisGeNET
Set type: genes associated with a disease
Resource: https://www.disgenet.org

Genes (326):
IGF1R, COQ2, PPARG, SGCD, COG7, SCD5, DNM2, BRCA1, NDUFAF2, NPPB, SCO2, ACADL, OPA1, ACE2, HSPB1, FXN, MYBPC3, NDUFB3, NDUFA11, MLYCD, CA8, SHOC2, QRSL1, MIR155, SCO1,
TTR, AARS2, AGL, TBCA, STK11, RYR2, FHL1, PTTG1, KCNQ1, POMC, NDUFAF3, ATAD3A, HMBS, MYOCD, NOS3, ACTC1, MYO6, PMPCA, MYLK, MYH14, MT-TS1, FOS, CACNA1C, TIMP2, TNF,
MRPL3, PRKN, FLNC, MIR29A, MT-TE, ACTA1, COA6, TSFM, YY1, MIR27A, ZNF418, COX6B1, REN, MYBPC1, CHD1L, PIK3CG, ADAM17, PEPD, NUBPL, NRAS, LUM, ANKRD1, SLC25A3, GJA1, HSPD1,
SMARCA4, NCAM1, COL4A1, SI, SLC3A2, MTO1, KARS1, TGFB1, EDN1, CAV1, TAFAZZIN, GTPBP3, SUCLG1, TPM3, INS-IGF2, CASP3, GAA, MAPK1, LMNA, MUC2, TMEM70, RIT1, BOLA3, MYOZ2, AGTR1,
COX10, TRIM63, MT-TN, IGFBP1, PPARGC1A, MT-TI, IARS1, CMA1, PRH2, NF1, TP53, MIR221, TCAP, IARS2, PKP2, LIAS, MYL3, GNAS, FTO, CSRP3, MT-TL1, HTR2B, RASSF1, CBLL2, SDHD,
CD59, KLF10, MINDY3, HLA-DPB1, TMEM126B, ACTA2, SDHA, PIK3CA, TRPM3, LDB3, TPM1, APRT, MT-CYB, KAT8, MYLK2, MT-TK, CACNB2, COX14, NDUFB11, CASQ2, JPH2, ARTN, IL10, MYL1, RORC,
TNNT2, ALG1, MYH6, COA8, SLC22A5, TAPT1, ACTN2, SURF1, TPM2, TRIM55, FKTN, SLC33A1, BSCL2, NPPA, CAV3, COX7B, KDM4A, NDUFS1, PRKAG2, MIR195, LAMP2, MIR204, MMP2, NDUFAF1, SLC6A4,
FASTKD2, HCCS, GAPDH, MARCKSL1, TTN, CD36, CYP11B2, AGT, RAF1, ELAC2, GNPTAB, PKD1, COX15, IGF1, CAB39, DLD, HSD17B10, NEXN, ALPK3, DMPK, HLA-C, VCL, HIF1A, MYL7, FHOD3,
SRI, PDLIM5, DNAH8, NDUFS6, NDUFV1, ZHX2, ATP5F1E, ELN, ICAM1, BRAF, VWF, HEY2, SOS1, MYBPH, GUSB, PVALB, NOS1AP, MT-ATP8, PIK3CB, VPS33A, FN1, CALR3, RETN, NME1, SDHAF1,
IL12B, NDUFB9, DSP, RING1, SLC9A1, VEGFA, BCS1L, ATP2A2, ESR1, NDUFV2, NDUFAF5, NOS1, HRAS, TNNC1, BAG3, FHL2, MXD1, FASN, HLA-B, OBSCN, MIPEP, NDUFAF4, PLN, NOL3, NR4A3,
GLB1, COL1A1, HADH, MUL1, MYL2, HLA-A, MIR451A, TNNC2, MGAM, MRPS22, SLC25A4, PELI1, MYC, MLX, XIRP1, MAPK3, MYOM1, ATM, TNNI3, FAH, MRPL44, PRDM6, KRAS, CASR, INS,
CRYAB, NDUFA1, PDLIM3, ACADVL, HDAC2, FOXRED1, AKT1, ADM, EPHB2, DTNB, PTPN11, PGR-AS1, NDUFS2, COA7, NDUFS3, NR3C2, AR, IGFBP3, ACAD9, DES, PRH1, TSC1, PET100, TIMMDC1, TACO1,
MYBPC2, IDH2, HADHA, NPTX2, IGF2, MT-ND1, PIK3CD, ATPAF2, COX20, MYH7, AGPAT2, MTPN, EDN2, ACE, MUC16, MYPN, COL1A2, MAP2K1, NRAP, GLA, NAGA, NDUFS4, MAP2K2, MYL4, COA5,
AGK
